Organism: Rattus norvegicus
Source: miEAA, KEGG mature

microRNAs (11):
rno-miR-100-5p rno-miR-125a-3p rno-miR-125a-5p rno-miR-223-3p rno-miR-27a-3p rno-miR-27b-3p rno-miR-30a-3p rno-miR-383-5p rno-miR-455-5p rno-miR-99a-5p rno-miR-99b-5p

microRNA set: Bile secretion
